Organism: Canis lupus familiaris
Source: Gene Ontology annotations
Aspect: biological process
Evidence codes: IEA electronic annotation

Genes annotated directly (1):
- SLC1A4 (solute carrier family 1 member 4): involved in, IEA

GO term: threonine transport
The directed movement of threonine, (2R*,3S*)-2-amino-3-hydroxybutanoic acid, into, out of or within a cell, or between cells, by means of some agent such as a transporter or pore.
Identifier: GO:0015826
Parent terms: is a neutral amino acid transport; is a carboxylic acid transport; is a nitrogen compound transport
